Gene list: TG(20:3(5Z,8Z,11Z)/24:1(15Z)/22:4(7Z,10Z,13Z,16Z))
Species: Homo sapiens
Database: Harmonizome dataset HMDB Metabolites of Enzymes
Link: http://www.hmdb.ca/metabolites/HMDB51130
Set type: metabolite
Association: protein-metabolite associations by manual literature curation
Measurement: association by literature curation

Genes (34):
- MOGAT1 (monoacylglycerol O-acyltransferase 1)
- P4HB (prolyl 4-hydroxylase subunit beta)
- PNLIP (pancreatic lipase)
- PNPLA3 (patatin like domain 3, 1-acylglycerol-3-phosphate O-acyltransferase)
- PLB1 (phospholipase B1)
- DGAT2 (diacylglycerol O-acyltransferase 2)
- LIPE (lipase E, hormone sensitive type)
- CEL (carboxyl ester lipase)
- CPT2 (carnitine palmitoyltransferase 2)
- PNLIPRP2 (pancreatic lipase related protein 2 (gene/pseudogene))
- CES1 (carboxylesterase 1)
- CD36 (CD36 molecule (CD36 blood group))
- APOC3 (apolipoprotein C3)
- MOGAT2 (monoacylglycerol O-acyltransferase 2)
- APOA5 (apolipoprotein A5)
- PNPLA4 (patatin like domain 4, phospholipase and triacylglycerol lipase)
- APOA4 (apolipoprotein A4)
- MGLL (monoglyceride lipase)
- LIPC (lipase C, hepatic type)
- SLC27A1 (solute carrier family 27 member 1)
- CETP (cholesteryl ester transfer protein)
- DGAT1 (diacylglycerol O-acyltransferase 1)
- MOGAT3 (monoacylglycerol O-acyltransferase 3)
- APOB (apolipoprotein B)
- LIPA (lipase A, lysosomal acid type)
- LPL (lipoprotein lipase)
- CPT1A (carnitine palmitoyltransferase 1A)
- PNLIPRP1 (pancreatic lipase related protein 1)
- APOA1 (apolipoprotein A1)
- APOE (apolipoprotein E)
- LIPG (lipase G, endothelial type)
- MTTP (microsomal triglyceride transfer protein)
- LIPF (lipase F, gastric type)
- CPT1B (carnitine palmitoyltransferase 1B)
